microRNA set: negative regulation of cell proliferation in midbrain (GO:1904934)
Species: Mus musculus
Database: miEAA, GO Annotations indirect mature

microRNAs (4):
mmu-miR-1192, mmu-miR-146a-5p, mmu-miR-26a-5p, mmu-miR-495-3p
